Compound: Tryptanthrin
Species: Homo sapiens
Database: DSigDB
Evidence: ChEMBL activity

Targets (3):
- NFE2L2 (NFE2 like bZIP transcription factor 2): Potency 5173.5 nM
- TOP1 (DNA topoisomerase I)
- HTT (huntingtin): Potency 11220.2 nM
